# tRNA methylation

Organism: Danio rerio
Source: Gene Ontology annotations
Aspect: biological process
Evidence codes: IBA biological aspect of ancestor; IEA electronic annotation; ISS sequence or structural similarity

The posttranscriptional addition of methyl groups to specific residues in a tRNA molecule.

Genes annotated directly (7):
- trmt6 (tRNA methyltransferase 6 non-catalytic subunit): involved in, IEA
- mettl2a (methyltransferase 2A, methylcytidine): involved in, ISS
- ftsj1 (FtsJ RNA 2'-O-methyltransferase 1): involved in, IEA
- trmt61b (tRNA methyltransferase 61B): involved in, IEA; IBA
- trmt5 (tRNA methyltransferase 5): involved in, IEA
- tarbp1 (TAR (HIV-1) RNA binding protein 1): involved in, IEA; IBA
- trmt44 (tRNA methyltransferase 44 homolog): involved in, IBA; IEA

Genes annotated directly: involved in, IBA (6):
- alkbh8 (alkB homolog 8, tRNA methyltransferase)
- gtpbp3 (GTP binding protein 3, mitochondrial)
- mettl1 (methyltransferase 1, tRNA methylguanosine)
- tyw2 (tRNA wybutosine-synthesizing protein 2)
- tyw3 (tRNA-yW synthesizing protein 3 homolog (S. cerevisiae))
- wdr6 (WD repeat domain 6)

Further genes annotated to more specific terms (6):
dalrd3, nsun3, si:ch211-225b11.4, trmt10a, trmt10b, wdr4

Identifier: GO:0030488
Parent terms: is a RNA methylation; is a tRNA modification
Child terms with annotated genes: tRNA nucleoside ribose methylation (2); tRNA N1-guanine methylation (3); tRNA C5-cytosine methylation (1); mitochondrial tRNA methylation (1); tRNA (guanine-N7)-methylation (2); tRNA C3-cytosine methylation (1)
